# PGR (progesterone receptor) (part 12 of 14)

Organism: Homo sapiens
Source: GTRD 20.06
Method: at least one ChIP-seq meta-cluster of the factor in the promoter, -1000 to +100 bp from the transcription start site

Bound genes, continued:
PPM1K, PPM1K-DT, PPM1L, PPM1M, PPM1N, PPME1, PPOX, PPP1CA, PPP1CB, PPP1CC, PPP1R10, PPP1R10P1, PPP1R11, PPP1R12A, PPP1R12A-AS1, PPP1R12B, PPP1R12C, PPP1R13B, PPP1R13B-DT, PPP1R13L, PPP1R14A, PPP1R14B, PPP1R14B-AS1, PPP1R14C, PPP1R14D,
PPP1R15A, PPP1R15B, PPP1R16A, PPP1R16B, PPP1R17, PPP1R18, PPP1R1A, PPP1R1AP1, PPP1R1B, PPP1R1C, PPP1R2, PPP1R21, PPP1R26, PPP1R26-AS1, PPP1R26P1, PPP1R27, PPP1R2B, PPP1R2C, PPP1R35, PPP1R35-AS1, PPP1R36, PPP1R37, PPP1R3A, PPP1R3B, PPP1R3B-AS1,
PPP1R3C, PPP1R3D, PPP1R3E, PPP1R3F, PPP1R3G, PPP1R42, PPP1R7, PPP1R8, PPP1R9A, PPP1R9B, PPP2CA, PPP2CB, PPP2R1A, PPP2R1B, PPP2R2A, PPP2R2B, PPP2R2C, PPP2R2D, PPP2R3A, PPP2R3B, PPP2R3C, PPP2R5A, PPP2R5B, PPP2R5C, PPP2R5CP,
PPP2R5D, PPP2R5E, PPP3CA, PPP3CA-DT, PPP3CB, PPP3CB-AS1, PPP3CC, PPP3R1, PPP4C, PPP4R1, PPP4R2, PPP4R2P3, PPP4R2P4, PPP4R2P5, PPP4R3A, PPP4R3B, PPP4R3B-DT, PPP4R4, PPP5C, PPP5D1P, PPP6C, PPP6R1, PPP6R2, PPP6R3, PPRC1,
PPT1, PPT2, PPT2-EGFL8, PPTC7, PPWD1, PPY, PQBP1, PRAC1, PRAC2, PRADC1, PRADX, PRAF2, PRAG1, PRAM1, PRAME, PRAME-AS, PRAMEF17, PRAMEF18, PRAMEF19, PRAMEF20, PRAMEF31P, PRAMENP, PRANCR, PRAP1, PRB2,
PRC1, PRCC, PRCD, PRCP, PRCPP1, PRDM1, PRDM10, PRDM10-DT, PRDM11, PRDM12, PRDM14, PRDM15, PRDM16, PRDM16-DT, PRDM2, PRDM4, PRDM5, PRDM6, PRDM6-AS1, PRDM7, PRDM8, PRDM8-AS1, PRDM9, PRDX1, PRDX2,
PRDX3, PRDX3P3, PRDX4, PRDX5, PRDX5P1, PRDX6, PREB, PRECSIT, PRELID1, PRELID1P1, PRELID2, PRELID3A, PRELID3B, PRELID3BP4, PRELID3BP5, PRELP, PREP, PREP-AS1, PREPL, PREX1, PREX2, PRF1, PRG4, PRH1, PRH1-PRR4,
PRICKLE1, PRICKLE2, PRICKLE2-AS1, PRICKLE2-AS3, PRICKLE2-DT, PRICKLE3, PRICKLE4, PRIM1, PRIM2, PRIMA1, PRIMPOL, PRKAA1, PRKAA2, PRKAB1, PRKAB1-AS1, PRKAB2, PRKACA, PRKACB, PRKACG, PRKAG1, PRKAG2, PRKAG2-AS2, PRKAG3, PRKAR1A, PRKAR1B,
PRKAR1B-AS1, PRKAR1B-AS2, PRKAR2A, PRKAR2A-AS1, PRKAR2B, PRKCA, PRKCB, PRKCD, PRKCE, PRKCG, PRKCH, PRKCH-AS1, PRKCH-AS2, PRKCI, PRKCQ, PRKCQ-AS1, PRKCSH, PRKCZ, PRKCZ-AS1, PRKCZ-DT, PRKD1, PRKD2, PRKD3, PRKD3-DT, PRKDC,
PRKG1, PRKG1-AS1, PRKG2, PRKG2-AS1, PRKN, PRKRA, PRKRIP1, PRKX, PRLH, PRLHR, PRLR, PRM1, PRM2, PRM3, PRMT1, PRMT2, PRMT2IP, PRMT3, PRMT5, PRMT5-DT, PRMT6, PRMT7, PRMT8, PRMT9, PRND,
PRNP, PRNT, PRO1804, PROB1, PROC, PROCA1, PROCR, PRODH2, PRODHLP, PROK1, PROK2, PROKR1, PROKR2, PROM1, PROM2, PROP1, PRORP, PRORSD1P, PROS1, PROSER1, PROSER2, PROSER2-AS1, PROSER3, PROX1, PROX1-AS1,
PROX2, PROZ, PRP4K, PRPF18, PRPF19, PRPF3, PRPF31, PRPF38A, PRPF38B, PRPF39, PRPF39-DT, PRPF4, PRPF40A, PRPF40B, PRPF6, PRPF8, PRPH, PRPH2, PRPS1, PRPS1L1, PRPS2, PRPSAP1, PRPSAP2, PRR11, PRR12,
PRR13, PRR14, PRR14L, PRR15, PRR15L, PRR16, PRR18, PRR19, PRR22, PRR23A, PRR23B, PRR23E, PRR25, PRR27, PRR29, PRR29-AS1, PRR3, PRR36, PRR4, PRR5, PRR5-ARHGAP8, PRR5L, PRR7, PRR9, PRRC1,
PRRC2A, PRRC2B, PRRC2C, PRRG1, PRRG2, PRRG3, PRRG4, PRRT1, PRRT1B, PRRT2, PRRT3, PRRT3-AS1, PRRT4, PRRX1, PRRX2, PRRX2-AS1, PRSS12, PRSS16, PRSS21, PRSS22, PRSS23, PRSS27, PRSS29P, PRSS3, PRSS30P,
PRSS33, PRSS35, PRSS36, PRSS3P3, PRSS41, PRSS42P, PRSS47P, PRSS51, PRSS53, PRSS54, PRSS55, PRSS56, PRSS57, PRSS59P, PRSS8, PRTFDC1, PRTG, PRTN3, PRUNE1, PRUNE2, PRX, PRXL2A, PRXL2AP1, PRXL2B, PRXL2C,
PSAP, PSAPL1, PSAT1, PSAT1P3, PSCA, PSD, PSD2, PSD2-AS1, PSD3, PSD3-AS1, PSD4, PSEN1, PSEN2, PSENEN, PSG1, PSG10P, PSG2, PSG6, PSG8, PSG9, PSIP1, PSKH1, PSKH2, PSMA1, PSMA2,
PSMA2P3, PSMA3, PSMA3-AS1, PSMA4, PSMA5, PSMA6, PSMA7, PSMA8, PSMB1, PSMB10, PSMB11, PSMB2, PSMB3, PSMB3P1, PSMB4, PSMB5, PSMB6, PSMB7, PSMB8, PSMB8-AS1, PSMB9, PSMC1, PSMC2, PSMC3, PSMC3IP,
PSMC4, PSMC5, PSMC6, PSMD1, PSMD10, PSMD10P3, PSMD11, PSMD12, PSMD12P1, PSMD13, PSMD14, PSMD14-DT, PSMD2, PSMD2P1, PSMD3, PSMD4, PSMD5, PSMD6, PSMD6-AS1, PSMD6-AS2, PSMD7, PSMD7-DT, PSMD8, PSMD8P1, PSMD9,
PSME1, PSME2, PSME2P4, PSME2P5, PSME3, PSME3IP1, PSME4, PSMF1, PSMG1, PSMG2, PSMG3, PSMG3-AS1, PSMG3P2, PSMG4, PSORS1C1, PSPC1, PSPH, PSPN, PSRC1, PSTK, PSTPIP1, PSTPIP2, PTAR1, PTBP1, PTBP2,
PTBP3, PTCD1, PTCD2, PTCD2P1, PTCD3, PTCH1, PTCH2, PTCHD1, PTCHD3, PTCHD4, PTCRA, PTDSS1, PTDSS2, PTEN, PTENP1, PTENP1-AS, PTER, PTGDR, PTGDR2, PTGDS, PTGER1, PTGER2, PTGER3, PTGER4, PTGES,
PTGES2, PTGES2-DT, PTGES3, PTGES3L, PTGES3L-AARSD1, PTGES3P4, PTGFR, PTGFRN, PTGIR, PTGIS, PTGR1, PTGR2, PTGR3, PTGS1, PTGS2, PTH1R, PTH2, PTH2R, PTHLH, PTK2, PTK2B, PTK6, PTK7, PTMA, PTMAP5,
PTMS, PTN, PTOV1, PTOV1-AS1, PTOV1P1, PTP4A1, PTP4A2, PTP4A3, PTPA, PTPDC1, PTPMT1, PTPN1, PTPN11, PTPN12, PTPN13, PTPN14, PTPN18, PTPN2, PTPN20, PTPN21, PTPN22, PTPN23, PTPN23-DT, PTPN3, PTPN4,
PTPN5, PTPN6, PTPN7, PTPN9, PTPRA, PTPRB, PTPRC, PTPRC-AS1, PTPRCAP, PTPRD, PTPRD-AS1, PTPRD-DT, PTPRE, PTPRF, PTPRG, PTPRG-AS1, PTPRH, PTPRJ, PTPRK, PTPRM, PTPRN, PTPRN2, PTPRO, PTPRQ, PTPRR,
PTPRS, PTPRT, PTPRT-AS1, PTPRT-DT, PTPRU, PTPRVP, PTPRZ1, PTRH1, PTRH2, PTRHD1, PTS, PTTG1, PTTG1IP, PTTG1IP2, PTX3, PUDP, PUDPP3, PUF60, PUM1, PUM2, PUM3, PURA, PURB, PURG, PURPL,
PUS1, PUS10, PUS3, PUS7, PUS7L, PUSL1, PVALB, PVALEF, PVR, PVRIG, PVT1, PWP1, PWWP2A, PWWP2B, PWWP3A, PXDC1, PXDN, PXDNL, PXK, PXMP2, PXMP4, PXN, PXN-AS1, PXT1, PXYLP1,
PYCARD, PYCARD-AS1, PYCR1, PYCR2, PYCR3, PYDC1, PYGB, PYGL, PYGM, PYGO1, PYGO2, PYM1, PYROXD1, PYROXD2, PYURF, PYY, PYY2, QARS1, QDPR, QKI, QNG1, QPCT, QPCTL, QPRT, QRFP,
QRFPR, QRICH1, QRICH2, QRSL1, QRSL1P1, QSER1, QSOX1, QSOX2, QTGAL, QTMAN, QTMAN-AS1, QTRT1, QTRT2, R3HCC1, R3HCC1L, R3HDM1, R3HDM2, R3HDM2-DT, R3HDM4, R3HDML, R3HDML-AS1, RAB10, RAB11A, RAB11AP2, RAB11B,
RAB11B-AS1, RAB11FIP1, RAB11FIP2, RAB11FIP3, RAB11FIP4, RAB11FIP5, RAB12, RAB13, RAB14, RAB15, RAB17, RAB17-DT, RAB18, RAB19, RAB1A, RAB1B, RAB20, RAB21, RAB22A, RAB23, RAB24, RAB25, RAB26, RAB27A, RAB27B,
RAB28, RAB29, RAB2A, RAB2B, RAB30, RAB30-DT, RAB31, RAB32, RAB33A, RAB33B, RAB33B-AS1, RAB34, RAB35, RAB35-AS1, RAB36, RAB37, RAB38, RAB39A, RAB39B, RAB3A, RAB3B, RAB3C, RAB3D, RAB3GAP1, RAB3GAP2,
RAB3IL1, RAB3IP, RAB3IP-DT, RAB40A, RAB40AL, RAB40B, RAB40C, RAB41, RAB42, RAB43, RAB44, RAB4A, RAB4A-AS1, RAB4B, RAB5A, RAB5B, RAB5C, RAB5IF, RAB6A, RAB6B, RAB6C, RAB6C-AS1, RAB6D, RAB7A, RAB7B,
RAB8A, RAB8B, RAB9A, RAB9B, RAB9BP1, RABAC1, RABEP1, RABEP2, RABEPK, RABGAP1, RABGAP1L, RABGAP1L-AS1, RABGAP1L-DT, RABGEF1, RABGEF1P1, RABGEF1P2, RABGGTA, RABGGTB, RABIF, RABL2A, RABL2B, RABL3, RABL6, RAC1, RAC1P7,
RAC1P9, RAC2, RAC3, RACGAP1, RACK1, RACK1P1, RAD1, RAD17, RAD18, RAD21, RAD21-AS1, RAD21L1, RAD23A, RAD23B, RAD23BP1, RAD50, RAD51, RAD51-AS1, RAD51AP1, RAD51AP2, RAD51B, RAD51C, RAD51D, RAD52, RAD54B,
RAD54L, RAD54L2, RAD9A, RAD9B, RADIL, RADX, RAE1, RAET1E, RAET1E-AS1, RAET1G, RAET1K, RAET1L, RAF1, RAG1, RAG2, RAI1, RAI1-AS1, RAI14, RAI2, RALA, RALB, RALBP1, RALBP1P1, RALGAPA1, RALGAPA1P1,
RALGAPA2, RALGAPB, RALGDS, RALGPS1, RALGPS2, RALY, RALYL, RAMAC, RAMP1, RAMP2, RAMP2-AS1, RAN, RANBP1, RANBP10, RANBP17, RANBP2, RANBP3, RANBP3-DT, RANBP3L, RANBP6, RANBP9, RANGAP1, RANGRF, RAP1A, RAP1B,
RAP1GAP, RAP1GAP2, RAP1GAP2-AS1, RAP1GDS1, RAP2A, RAP2B, RAP2C, RAP2C-AS1, RAP2CP1, RAPGEF1, RAPGEF2, RAPGEF3, RAPGEF4, RAPGEF4-AS1, RAPGEF5, RAPGEF6, RAPGEFL1, RAPH1, RAPSN, RARA, RARA-AS1, RARB, RARG, RARRES1, RARRES2P10,
RARRES2P5, RARRES2P6, RARRES2P9, RARS1, RARS2, RASA1, RASA2, RASA2-IT1, RASA3, RASA4, RASAL1, RASAL2, RASAL2-AS1, RASAL3, RASD1, RASD2, RASEF, RASGEF1A, RASGEF1B, RASGEF1C, RASGRF1, RASGRF1-AS1, RASGRF2, RASGRP1, RASGRP2,
RASGRP3, RASGRP4, RASIP1, RASL10A, RASL10B, RASL11A, RASL11B, RASL12, RASSF1, RASSF1-AS1, RASSF10, RASSF2, RASSF3, RASSF3-AS1, RASSF4, RASSF5, RASSF6, RASSF7, RASSF8, RASSF8-AS1, RASSF9, RAVER1, RAVER2, RAX, RB1,
RB1-DT, RB1CC1, RBAK, RBAK-RBAKDN, RBAKDN, RBBP4, RBBP5, RBBP6, RBBP7, RBBP8, RBBP8-AS1, RBBP8NL, RBBP8P2, RBBP9, RBCK1, RBFA, RBFADN, RBFOX1, RBFOX2, RBFOX3, RBIS, RBISP4, RBISP5, RBKS, RBL1,
RBL2, RBM10, RBM11, RBM11P1, RBM12, RBM12B, RBM12B-AS1, RBM12B-DT, RBM14, RBM14-RBM4, RBM15, RBM15-AS1, RBM15B, RBM17, RBM18, RBM19, RBM20, RBM22, RBM23, RBM24, RBM25, RBM26, RBM26-AS1, RBM27, RBM27-POU4F3,
RBM28, RBM3, RBM33, RBM33-DT, RBM34, RBM38, RBM39, RBM39P1, RBM4, RBM41, RBM42, RBM43, RBM44, RBM45, RBM46, RBM47, RBM47-AS1, RBM48, RBM4B, RBM5, RBM6, RBM7, RBM8A, RBMS1, RBMS2,
RBMS3, RBMS3-AS2, RBMS3-AS3, RBMX, RBMX2, RBMX2P1, RBMXL1, RBMXL2, RBP1, RBP2, RBP3, RBP4, RBP5, RBP7, RBPJ, RBPJL, RBPMS, RBPMS-AS1, RBPMS2, RBSN, RBX1, RC3H1, RC3H1-DT, RC3H2, RCAN1,
RCAN2, RCAN2-DT, RCAN3, RCBTB1, RCBTB2, RCC1, RCC1L, RCC2, RCC2-AS1, RCC2P4, RCC2P5, RCCD1, RCE1, RCHY1, RCL1, RCN1, RCN2, RCN3, RCOR1, RCOR2, RCOR3, RCSD1, RCVRN, RD3, RD3L,
RDH10, RDH10-AS1, RDH11, RDH12, RDH13, RDH14, RDH16, RDH5, RDH8, RDM1, RDM1P5, RDUR, RDX, RDXP1, REC114, REC8, RECK, RECQL, RECQL4, RECQL5, REDIC1, REELD1, REEP1, REEP2, REEP3,
REEP4, REEP5, REEP6, REG4, REL, REL-DT, RELA, RELB, RELCH, RELL1, RELL2, RELN, RELT, REM1, REM2, REN, RENBP, REP15, REPIN1, REPIN1-AS1, REPS1, REPS2, RER1, RERE, RERG,
RERG-AS1, RERGL, RESF1, RESP18, REST, RET, RETN, RETREG1, RETREG1-AS1, RETREG2, RETREG3, RETSAT, REV1, REV3L, REX1BD, REXO1, REXO2, REXO4, REXO5, RF02164, RFC1, RFC2, RFC3, RFC4, RFC5,
RFESD, RFFL, RFK, RFKP2, RFKP3, RFKP6, RFNG, RFPL1, RFPL2, RFPL3S, RFT1, RFTN1, RFTN2, RFWD3, RFX1, RFX2, RFX2-AS1, RFX3, RFX4, RFX5, RFX5-AS1, RFX6, RFX7, RFX8, RFXANK,
RFXAP, RGCC, RGL1, RGL2, RGL3, RGL4, RGMA, RGMB, RGMB-AS1, RGN, RGP1, RGPD3, RGPD4, RGPD4-DT, RGPD8, RGR, RGS10, RGS11, RGS12, RGS14, RGS16, RGS17, RGS19, RGS2, RGS20,
RGS22, RGS3, RGS4, RGS5, RGS6, RGS7, RGS7BP, RGS8, RGS9, RGS9BP, RGSL1, RHAG, RHBDD1, RHBDD2, RHBDD3, RHBDF1, RHBDF2, RHBDL1, RHBDL2, RHBDL3, RHBG, RHCE, RHCG, RHD, RHEB,
RHEBL1, RHEX, RHNO1, RHOA, RHOB, RHOBTB1, RHOBTB2, RHOBTB2-AS1, RHOBTB3, RHOC, RHOD, RHOF, RHOG, RHOH, RHOJ, RHOQ, RHOQ-AS1, RHOT1, RHOT1P1, RHOT2, RHOU, RHOV, RHOXF1-AS1, RHOXF1P1, RHOXF1P2,
RHPN1, RHPN1-AS1, RHPN2, RIBC1, RIBC2, RIC1, RIC3, RIC3-DT, RIC8A, RIC8B, RICTOR, RIDA, RIDAP1, RIDAP2, RIF1, RIGI, RIIAD1, RILP, RILPL1, RILPL2, RIMBP2, RIMKLA, RIMKLB, RIMOC1, RIMS1,
RIMS2, RIMS3, RIMS4, RIN1, RIN2, RIN3, RING1, RINL, RINT1, RIOK1, RIOK2, RIOK3, RIOX1, RIOX2, RIPK1, RIPK2, RIPK3, RIPK4, RIPOR1, RIPOR2, RIPOR3, RIPOR3-AS1, RIPPLY2, RIPPLY3, RIT1,
RIT2, RITA1, RLBP1, RLF, RLIG1, RLIG1P1, RLIM, RLIMP1, RLIMP2, RLN1, RLN2, RLN3, RMC1, RMDN1, RMDN2, RMDN3, RMI1, RMI2, RMND1, RMND5A, RMND5B, RMP24, RMP24P1, RMP64, RMRP,
RMST, RN7SK, RN7SKP1, RN7SKP100, RN7SKP103, RN7SKP11, RN7SKP114, RN7SKP117, RN7SKP118, RN7SKP128, RN7SKP130, RN7SKP132, RN7SKP134, RN7SKP14, RN7SKP140, RN7SKP143, RN7SKP148, RN7SKP15, RN7SKP152, RN7SKP153, RN7SKP157, RN7SKP16, RN7SKP160, RN7SKP167, RN7SKP172,
RN7SKP174, RN7SKP175, RN7SKP179, RN7SKP186, RN7SKP187, RN7SKP190, RN7SKP192, RN7SKP210, RN7SKP216, RN7SKP22, RN7SKP222, RN7SKP223, RN7SKP225, RN7SKP226, RN7SKP23, RN7SKP231, RN7SKP232, RN7SKP234, RN7SKP235, RN7SKP239, RN7SKP244, RN7SKP250, RN7SKP252, RN7SKP254, RN7SKP258,
RN7SKP270, RN7SKP276, RN7SKP279, RN7SKP292, RN7SKP299, RN7SKP3, RN7SKP30, RN7SKP33, RN7SKP37, RN7SKP38, RN7SKP39, RN7SKP4, RN7SKP40, RN7SKP44, RN7SKP50, RN7SKP62, RN7SKP64, RN7SKP68, RN7SKP73, RN7SKP8, RN7SKP80, RN7SKP85, RN7SKP92, RN7SKP94, RN7SKP97,
RN7SL1, RN7SL100P, RN7SL105P, RN7SL108P, RN7SL116P, RN7SL125P, RN7SL127P, RN7SL12P, RN7SL135P, RN7SL141P, RN7SL148P, RN7SL149P, RN7SL14P, RN7SL153P, RN7SL15P, RN7SL160P, RN7SL163P, RN7SL164P, RN7SL167P, RN7SL16P, RN7SL170P, RN7SL173P, RN7SL176P, RN7SL178P, RN7SL181P,
RN7SL184P, RN7SL187P, RN7SL197P, RN7SL198P, RN7SL2, RN7SL200P, RN7SL201P, RN7SL203P, RN7SL208P, RN7SL209P, RN7SL210P, RN7SL211P, RN7SL213P, RN7SL215P, RN7SL218P, RN7SL220P, RN7SL222P, RN7SL234P, RN7SL237P, RN7SL23P, RN7SL258P, RN7SL260P, RN7SL263P, RN7SL267P, RN7SL268P,
RN7SL26P, RN7SL272P, RN7SL273P, RN7SL284P, RN7SL285P, RN7SL297P, RN7SL299P, RN7SL3, RN7SL300P, RN7SL301P, RN7SL305P, RN7SL306P, RN7SL308P, RN7SL30P, RN7SL311P, RN7SL319P, RN7SL321P, RN7SL322P, RN7SL328P, RN7SL329P, RN7SL32P, RN7SL333P, RN7SL337P, RN7SL339P, RN7SL33P,
RN7SL340P, RN7SL341P, RN7SL342P, RN7SL346P, RN7SL350P, RN7SL351P, RN7SL352P, RN7SL353P, RN7SL356P, RN7SL359P, RN7SL35P, RN7SL364P, RN7SL368P, RN7SL369P, RN7SL36P, RN7SL371P, RN7SL372P, RN7SL377P, RN7SL37P, RN7SL381P, RN7SL382P, RN7SL384P, RN7SL385P, RN7SL387P, RN7SL391P,
RN7SL393P, RN7SL394P, RN7SL395P, RN7SL397P, RN7SL39P, RN7SL404P, RN7SL408P, RN7SL411P, RN7SL417P, RN7SL41P, RN7SL420P, RN7SL423P, RN7SL429P, RN7SL430P, RN7SL431P, RN7SL434P, RN7SL435P, RN7SL440P, RN7SL441P, RN7SL443P, RN7SL444P, RN7SL445P, RN7SL446P, RN7SL44P, RN7SL453P,
RN7SL454P, RN7SL45P, RN7SL460P, RN7SL471P, RN7SL472P, RN7SL473P, RN7SL477P, RN7SL478P, RN7SL479P, RN7SL480P, RN7SL484P, RN7SL487P, RN7SL488P, RN7SL48P, RN7SL494P, RN7SL495P, RN7SL496P, RN7SL497P, RN7SL498P, RN7SL499P, RN7SL49P, RN7SL4P, RN7SL503P, RN7SL513P, RN7SL519P,
RN7SL51P, RN7SL520P, RN7SL521P, RN7SL523P, RN7SL525P, RN7SL52P, RN7SL530P, RN7SL531P, RN7SL541P, RN7SL542P, RN7SL543P, RN7SL546P, RN7SL553P, RN7SL555P, RN7SL556P, RN7SL563P, RN7SL566P, RN7SL567P, RN7SL575P, RN7SL577P, RN7SL586P, RN7SL587P, RN7SL592P, RN7SL594P, RN7SL596P,
RN7SL598P, RN7SL600P, RN7SL605P, RN7SL606P, RN7SL612P, RN7SL614P, RN7SL616P, RN7SL622P, RN7SL623P, RN7SL624P, RN7SL629P, RN7SL630P, RN7SL633P, RN7SL635P, RN7SL645P, RN7SL646P, RN7SL649P, RN7SL652P, RN7SL653P, RN7SL654P, RN7SL657P, RN7SL665P, RN7SL668P, RN7SL670P, RN7SL672P,
RN7SL67P, RN7SL684P, RN7SL685P, RN7SL687P, RN7SL688P, RN7SL68P, RN7SL693P, RN7SL698P, RN7SL704P, RN7SL706P, RN7SL709P, RN7SL716P, RN7SL720P, RN7SL733P, RN7SL734P, RN7SL735P, RN7SL736P, RN7SL73P, RN7SL744P, RN7SL745P, RN7SL752P, RN7SL754P, RN7SL756P, RN7SL760P, RN7SL762P,
RN7SL769P, RN7SL76P, RN7SL774P, RN7SL778P, RN7SL784P, RN7SL78P, RN7SL798P, RN7SL799P, RN7SL79P, RN7SL803P, RN7SL810P, RN7SL811P, RN7SL812P, RN7SL813P, RN7SL814P, RN7SL815P, RN7SL827P, RN7SL832P, RN7SL835P, RN7SL837P, RN7SL845P, RN7SL846P, RN7SL847P, RN7SL850P, RN7SL860P,
RN7SL862P, RN7SL865P, RN7SL868P, RN7SL87P, RN7SL88P, RNA5-8SP2, RNA5-8SP4, RNA5-8SP5, RNA5S12, RNA5S13, RNA5S17, RNA5S9, RNA5SP101, RNA5SP103, RNA5SP105, RNA5SP111, RNA5SP115, RNA5SP119, RNA5SP121, RNA5SP122, RNA5SP124, RNA5SP127, RNA5SP129, RNA5SP138, RNA5SP139,
RNA5SP140, RNA5SP143, RNA5SP146, RNA5SP150, RNA5SP152, RNA5SP155, RNA5SP156, RNA5SP158, RNA5SP160, RNA5SP162, RNA5SP165, RNA5SP174, RNA5SP179, RNA5SP18, RNA5SP180, RNA5SP19, RNA5SP190, RNA5SP194, RNA5SP20, RNA5SP200, RNA5SP201, RNA5SP202, RNA5SP203, RNA5SP204, RNA5SP206,
RNA5SP207, RNA5SP21, RNA5SP212, RNA5SP213, RNA5SP22, RNA5SP221, RNA5SP227, RNA5SP228, RNA5SP23, RNA5SP233, RNA5SP234, RNA5SP237, RNA5SP241, RNA5SP242, RNA5SP243, RNA5SP248, RNA5SP249, RNA5SP250, RNA5SP257, RNA5SP258, RNA5SP262, RNA5SP265, RNA5SP269, RNA5SP270, RNA5SP272,
RNA5SP273, RNA5SP276, RNA5SP277, RNA5SP278, RNA5SP280, RNA5SP281, RNA5SP283, RNA5SP284, RNA5SP286, RNA5SP288, RNA5SP29, RNA5SP292, RNA5SP293, RNA5SP296, RNA5SP301, RNA5SP304, RNA5SP309, RNA5SP31, RNA5SP318, RNA5SP319, RNA5SP321, RNA5SP323, RNA5SP324, RNA5SP331, RNA5SP333,
RNA5SP334, RNA5SP340, RNA5SP341, RNA5SP349, RNA5SP351, RNA5SP354, RNA5SP357, RNA5SP359, RNA5SP362, RNA5SP368, RNA5SP371, RNA5SP372, RNA5SP377, RNA5SP378, RNA5SP379, RNA5SP38, RNA5SP380, RNA5SP382, RNA5SP384, RNA5SP385, RNA5SP386, RNA5SP387, RNA5SP390, RNA5SP391, RNA5SP393,
RNA5SP395, RNA5SP396, RNA5SP40, RNA5SP403, RNA5SP406, RNA5SP407, RNA5SP408, RNA5SP409, RNA5SP410, RNA5SP411, RNA5SP412, RNA5SP413, RNA5SP414, RNA5SP415, RNA5SP416, RNA5SP417, RNA5SP419, RNA5SP42, RNA5SP420, RNA5SP421, RNA5SP422, RNA5SP423, RNA5SP425, RNA5SP429, RNA5SP433,
RNA5SP434, RNA5SP44, RNA5SP440, RNA5SP441, RNA5SP442, RNA5SP444, RNA5SP445, RNA5SP447, RNA5SP448, RNA5SP449, RNA5SP45, RNA5SP456, RNA5SP462, RNA5SP463, RNA5SP464, RNA5SP466, RNA5SP469, RNA5SP470, RNA5SP478, RNA5SP479, RNA5SP481, RNA5SP483, RNA5SP484, RNA5SP486, RNA5SP487,
RNA5SP488, RNA5SP490, RNA5SP491, RNA5SP492, RNA5SP495, RNA5SP498, RNA5SP499, RNA5SP506, RNA5SP528, RNA5SP530, RNA5SP531, RNA5SP532, RNA5SP533, RNA5SP535, RNA5SP60, RNA5SP65, RNA5SP69, RNA5SP74, RNA5SP75, RNA5SP78, RNA5SP79, RNA5SP82, RNA5SP84, RNA5SP85, RNA5SP86,
RNA5SP88, RNA5SP89, RNA5SP90, RNASE1, RNASE11, RNASE11-AS1, RNASE12, RNASE13, RNASE4, RNASE7, RNASE8, RNASE9, RNASEH1, RNASEH1-DT, RNASEH1P1, RNASEH1P2, RNASEH2A, RNASEH2B, RNASEH2C, RNASEK, RNASEK-C17orf49, RNASEL, RNASET2, RND1, RND2,
RND3, RNF10, RNF103, RNF103-CHMP3, RNF11, RNF111, RNF112, RNF113A, RNF114, RNF115, RNF121, RNF122, RNF123, RNF125, RNF126, RNF126P1, RNF128, RNF13, RNF130, RNF135, RNF138, RNF138P2, RNF139, RNF139-DT, RNF14,
RNF141, RNF144A, RNF144B, RNF145, RNF146, RNF149, RNF14P2, RNF14P4, RNF150, RNF152, RNF157, RNF157-AS1, RNF166, RNF167, RNF168, RNF169, RNF170, RNF175, RNF180, RNF181, RNF182, RNF183, RNF185, RNF187, RNF19A,
RNF19B, RNF2, RNF20, RNF207, RNF208, RNF212, RNF212-DT, RNF212B, RNF213, RNF213-AS1, RNF214, RNF215, RNF216, RNF216P1, RNF217, RNF217-AS1, RNF220, RNF222, RNF223, RNF224, RNF225, RNF227, RNF24, RNF25, RNF26,
RNF31, RNF32, RNF32-DT, RNF34, RNF38, RNF39, RNF4, RNF40, RNF41, RNF43, RNF44, RNF5, RNF6, RNF7, RNF8, RNFT1, RNFT1-DT, RNFT2, RNGTT, RNGTTP1, RNH1, RNLS, RNMT, RNPC3, RNPC3-DT,
RNPEP, RNPEPL1, RNPS1, RNU1-1, RNU1-103P, RNU1-104P, RNU1-108P, RNU1-123P, RNU1-125P, RNU1-129P, RNU1-132P, RNU1-133P, RNU1-134P, RNU1-136P, RNU1-138P, RNU1-146P, RNU1-14P, RNU1-151P, RNU1-154P, RNU1-155P, RNU1-15P, RNU1-17P, RNU1-19P, RNU1-2, RNU1-23P,
RNU1-30P, RNU1-31P, RNU1-32P, RNU1-38P, RNU1-44P, RNU1-55P, RNU1-58P, RNU1-5P, RNU1-61P, RNU1-64P, RNU1-6P, RNU1-72P, RNU1-75P, RNU1-76P, RNU1-7P, RNU1-80P, RNU1-82P, RNU1-83P, RNU1-88P, RNU1-8P, RNU1-91P, RNU105C, RNU11, RNU11-6P, RNU12,
RNU2-10P, RNU2-11P, RNU2-13P, RNU2-14P, RNU2-17P, RNU2-19P, RNU2-2, RNU2-21P, RNU2-23P, RNU2-24P, RNU2-27P, RNU2-32P, RNU2-34P, RNU2-37P, RNU2-39P, RNU2-3P, RNU2-4P, RNU2-51P, RNU2-52P, RNU2-53P, RNU2-54P, RNU2-55P, RNU2-59P, RNU2-63P, RNU2-65P,
RNU2-68P, RNU2-6P, RNU2-72P, RNU2-7P, RNU2-8P, RNU4-1, RNU4-12P, RNU4-13P, RNU4-14P, RNU4-18P, RNU4-2, RNU4-22P, RNU4-30P, RNU4-32P, RNU4-34P, RNU4-38P, RNU4-39P, RNU4-40P, RNU4-41P, RNU4-42P, RNU4-47P, RNU4-49P, RNU4-50P, RNU4-51P, RNU4-52P,
RNU4-60P, RNU4-61P, RNU4-62P, RNU4-63P, RNU4-64P, RNU4-67P, RNU4-68P, RNU4-75P, RNU4-78P, RNU4-80P, RNU4-86P, RNU4-90P, RNU4ATAC, RNU4ATAC11P, RNU4ATAC12P, RNU4ATAC4P, RNU4ATAC5P, RNU4ATAC7P, RNU5A-1, RNU5A-7P, RNU5A-8P, RNU5B-1, RNU5B-4P, RNU5D-1, RNU5E-1,
RNU5E-10P, RNU5E-4P, RNU5E-6P, RNU5F-1, RNU5F-2P, RNU5F-8P, RNU6-1, RNU6-1003P, RNU6-1004P, RNU6-1008P, RNU6-1009P, RNU6-1010P, RNU6-1011P, RNU6-1013P, RNU6-1016P, RNU6-1018P, RNU6-1019P, RNU6-101P, RNU6-1028P, RNU6-1029P, RNU6-1035P, RNU6-1039P, RNU6-103P, RNU6-1041P, RNU6-1043P,
RNU6-1051P, RNU6-1055P, RNU6-1064P, RNU6-1068P, RNU6-1069P, RNU6-106P, RNU6-1073P, RNU6-107P, RNU6-1080P, RNU6-1083P, RNU6-1084P, RNU6-1085P, RNU6-1088P, RNU6-1093P, RNU6-1095P, RNU6-1099P, RNU6-1101P, RNU6-1105P, RNU6-1107P, RNU6-1108P, RNU6-110P, RNU6-1110P, RNU6-1111P, RNU6-1116P, RNU6-112P,
RNU6-1137P, RNU6-1146P, RNU6-1147P, RNU6-1148P, RNU6-1149P, RNU6-1150P, RNU6-1152P, RNU6-1154P, RNU6-1157P, RNU6-1158P, RNU6-1159P, RNU6-115P, RNU6-1160P, RNU6-1162P, RNU6-1163P, RNU6-1164P, RNU6-1167P, RNU6-1168P, RNU6-1170P, RNU6-1174P, RNU6-1175P, RNU6-1177P, RNU6-117P, RNU6-1187P, RNU6-1195P,
RNU6-1196P, RNU6-1197P, RNU6-1198P, RNU6-11P, RNU6-1206P, RNU6-1208P, RNU6-1209P, RNU6-120P, RNU6-1212P, RNU6-1213P, RNU6-1215P, RNU6-1220P, RNU6-1222P, RNU6-1223P, RNU6-1227P, RNU6-1231P, RNU6-1232P, RNU6-1233P, RNU6-1234P, RNU6-1236P, RNU6-1237P, RNU6-1238P, RNU6-123P, RNU6-1241P, RNU6-1242P,
RNU6-1248P, RNU6-1251P, RNU6-1254P, RNU6-1257P, RNU6-125P, RNU6-1264P, RNU6-1266P, RNU6-1267P, RNU6-126P, RNU6-1272P, RNU6-1276P, RNU6-1279P, RNU6-1280P, RNU6-128P, RNU6-1291P, RNU6-1297P, RNU6-1298P, RNU6-12P, RNU6-1305P, RNU6-1306P, RNU6-1309P, RNU6-1315P, RNU6-1316P, RNU6-1317P, RNU6-1318P,
RNU6-1322P, RNU6-1327P, RNU6-1329P, RNU6-1332P, RNU6-1336P, RNU6-1337P, RNU6-141P, RNU6-144P, RNU6-146P, RNU6-151P, RNU6-152P, RNU6-158P, RNU6-159P, RNU6-163P, RNU6-168P, RNU6-170P, RNU6-171P, RNU6-172P, RNU6-176P, RNU6-178P, RNU6-180P, RNU6-181P, RNU6-188P, RNU6-189P, RNU6-197P,
RNU6-199P, RNU6-19P, RNU6-2, RNU6-204P, RNU6-208P, RNU6-20P, RNU6-213P, RNU6-218P, RNU6-219P, RNU6-220P, RNU6-221P, RNU6-223P, RNU6-229P, RNU6-22P, RNU6-230P, RNU6-231P, RNU6-235P, RNU6-237P, RNU6-238P, RNU6-239P, RNU6-240P, RNU6-242P, RNU6-243P, RNU6-244P, RNU6-246P,
RNU6-247P, RNU6-249P, RNU6-250P, RNU6-257P, RNU6-25P, RNU6-262P, RNU6-263P, RNU6-268P, RNU6-269P, RNU6-26P, RNU6-270P, RNU6-272P, RNU6-279P, RNU6-283P, RNU6-285P, RNU6-287P, RNU6-288P, RNU6-293P, RNU6-298P, RNU6-299P, RNU6-304P, RNU6-307P, RNU6-312P, RNU6-313P, RNU6-315P,
RNU6-318P, RNU6-31P, RNU6-323P, RNU6-327P, RNU6-335P, RNU6-336P, RNU6-337P, RNU6-341P, RNU6-343P, RNU6-348P, RNU6-353P, RNU6-35P, RNU6-361P, RNU6-363P, RNU6-370P, RNU6-374P, RNU6-377P, RNU6-378P, RNU6-380P, RNU6-384P, RNU6-386P, RNU6-387P, RNU6-388P, RNU6-389P, RNU6-390P,
RNU6-393P, RNU6-394P, RNU6-395P, RNU6-398P, RNU6-403P, RNU6-405P, RNU6-406P, RNU6-409P, RNU6-40P, RNU6-410P, RNU6-414P, RNU6-416P, RNU6-417P, RNU6-41P, RNU6-421P, RNU6-42P, RNU6-430P, RNU6-431P, RNU6-433P, RNU6-439P, RNU6-440P, RNU6-444P, RNU6-450P, RNU6-453P, RNU6-454P,
RNU6-456P, RNU6-45P, RNU6-464P, RNU6-481P, RNU6-485P, RNU6-487P, RNU6-492P, RNU6-495P, RNU6-497P, RNU6-4P, RNU6-502P, RNU6-518P, RNU6-520P, RNU6-524P, RNU6-529P, RNU6-531P, RNU6-532P, RNU6-539P, RNU6-541P, RNU6-544P, RNU6-547P, RNU6-554P, RNU6-557P, RNU6-559P, RNU6-560P,
RNU6-563P, RNU6-564P, RNU6-565P, RNU6-567P, RNU6-572P, RNU6-573P, RNU6-575P, RNU6-576P, RNU6-580P, RNU6-584P, RNU6-587P, RNU6-592P, RNU6-597P, RNU6-604P, RNU6-606P, RNU6-607P, RNU6-608P, RNU6-60P, RNU6-613P, RNU6-615P, RNU6-616P, RNU6-61P, RNU6-623P, RNU6-625P, RNU6-627P,
RNU6-638P, RNU6-63P, RNU6-640P, RNU6-645P, RNU6-647P, RNU6-649P, RNU6-652P, RNU6-653P, RNU6-656P, RNU6-657P, RNU6-65P, RNU6-665P, RNU6-670P, RNU6-673P, RNU6-680P, RNU6-681P, RNU6-682P, RNU6-684P, RNU6-686P, RNU6-687P, RNU6-689P, RNU6-696P, RNU6-7, RNU6-703P, RNU6-710P,
RNU6-711P, RNU6-715P, RNU6-719P, RNU6-722P, RNU6-726P, RNU6-728P, RNU6-733P, RNU6-739P, RNU6-73P, RNU6-741P, RNU6-744P, RNU6-751P, RNU6-755P, RNU6-758P, RNU6-759P, RNU6-777P, RNU6-780P, RNU6-781P, RNU6-784P, RNU6-788P, RNU6-789P, RNU6-790P, RNU6-792P, RNU6-795P, RNU6-797P,
RNU6-8, RNU6-800P, RNU6-801P, RNU6-806P, RNU6-807P, RNU6-810P, RNU6-813P, RNU6-824P, RNU6-826P, RNU6-830P, RNU6-832P, RNU6-833P, RNU6-834P, RNU6-835P, RNU6-836P, RNU6-838P, RNU6-842P, RNU6-845P, RNU6-847P, RNU6-850P, RNU6-858P, RNU6-859P, RNU6-861P, RNU6-862P, RNU6-863P,
RNU6-864P, RNU6-865P, RNU6-867P, RNU6-875P, RNU6-879P, RNU6-87P, RNU6-880P, RNU6-881P, RNU6-883P, RNU6-884P, RNU6-886P, RNU6-889P, RNU6-893P, RNU6-895P, RNU6-898P, RNU6-899P, RNU6-89P, RNU6-9, RNU6-900P, RNU6-905P, RNU6-90P, RNU6-910P, RNU6-912P, RNU6-917P, RNU6-919P,
RNU6-91P, RNU6-921P, RNU6-923P, RNU6-925P, RNU6-929P, RNU6-92P, RNU6-933P, RNU6-937P, RNU6-942P, RNU6-943P, RNU6-945P, RNU6-947P, RNU6-949P, RNU6-94P, RNU6-951P, RNU6-952P, RNU6-964P, RNU6-966P, RNU6-969P, RNU6-971P, RNU6-973P, RNU6-979P, RNU6-987P, RNU6-988P, RNU6-991P,
RNU6-993P, RNU6-999P, RNU6-99P, RNU6ATAC, RNU6ATAC11P, RNU6ATAC12P, RNU6ATAC18P, RNU6ATAC24P, RNU6ATAC27P, RNU6ATAC2P, RNU6ATAC30P, RNU6ATAC32P, RNU6ATAC38P, RNU6ATAC39P, RNU6ATAC41P, RNU6ATAC42P, RNU6ATAC7P, RNU7-1, RNU7-102P, RNU7-103P, RNU7-105P, RNU7-10P, RNU7-110P, RNU7-111P, RNU7-115P,
RNU7-11P, RNU7-124P, RNU7-127P, RNU7-13P, RNU7-143P, RNU7-14P, RNU7-156P, RNU7-159P, RNU7-161P, RNU7-164P, RNU7-169P, RNU7-171P, RNU7-174P, RNU7-181P, RNU7-18P, RNU7-193P, RNU7-195P, RNU7-196P, RNU7-25P, RNU7-26P, RNU7-27P, RNU7-30P, RNU7-35P, RNU7-41P, RNU7-45P,
RNU7-4P, RNU7-50P, RNU7-52P, RNU7-54P, RNU7-55P, RNU7-56P, RNU7-57P, RNU7-59P, RNU7-61P, RNU7-66P, RNU7-73P, RNU7-74P, RNU7-79P, RNU7-81P, RNU7-84P, RNU7-88P, RNU7-94P, RNU7-95P, RNU7-97P, RNVU1-1, RNVU1-14, RNVU1-15, RNVU1-17, RNVU1-18, RNVU1-19,
RNVU1-2, RNVU1-21, RNVU1-22, RNVU1-23, RNVU1-26, RNVU1-27, RNVU1-28, RNVU1-2A, RNVU1-3, RNVU1-34, RNVU1-4, RNVU1-6, RNVU1-7, RNY1, RNY1P1, RNY1P12, RNY1P15, RNY1P16, RNY1P6, RNY1P7, RNY1P9, RNY3, RNY3P11, RNY3P12, RNY3P13,
RNY3P15, RNY3P2, RNY3P7, RNY3P9, RNY4, RNY4P14, RNY4P20, RNY4P25, RNY4P29, RNY4P30, RNY4P34, RNY4P37, RNY4P6, RNY4P9, RO60, ROBO1, ROBO2, ROBO3, ROBO4, ROCK1, ROCK1P1, ROCK2, ROGDI, ROM1, ROMO1,
ROPN1L, ROR1, ROR1-AS1, ROR2, RORA, RORA-AS1, RORB, RORC, ROS1, ROSSALIND, RP1, RP1L1, RP2, RP9, RP9P, RPA1, RPA2, RPA3, RPA4, RPAIN, RPAP1, RPAP2, RPAP3, RPE, RPEL1,
RPEP6, RPF1, RPF2, RPF2P1, RPF2P2, RPGR, RPGRIP1, RPGRIP1L, RPH3A, RPH3AL, RPH3AL-AS1, RPIA, RPL10, RPL10A, RPL10AP1, RPL10AP13, RPL10AP2, RPL10AP6, RPL10AP7, RPL10AP9, RPL10L, RPL10P11, RPL10P12, RPL10P13, RPL10P15,
RPL10P2, RPL10P3, RPL10P4, RPL10P5, RPL10P6, RPL10P7, RPL10P8, RPL11, RPL11P3, RPL11P5, RPL12, RPL12P10, RPL12P12, RPL12P25, RPL12P3, RPL12P36, RPL12P37, RPL12P46, RPL12P49, RPL12P6, RPL12P8, RPL13, RPL13A, RPL13AP11, RPL13AP14,
RPL13AP17, RPL13AP18, RPL13AP22, RPL13AP3, RPL13AP5, RPL13P, RPL13P10, RPL13P11, RPL13P2, RPL13P4, RPL13P5, RPL13P6, RPL13P8, RPL14, RPL14P1, RPL14P6, RPL15, RPL15P1, RPL15P16, RPL15P18, RPL17, RPL17-C18orf32, RPL17P1, RPL17P19, RPL17P28,
RPL17P3, RPL17P30, RPL17P31, RPL17P32, RPL17P33, RPL17P34, RPL17P36, RPL17P39, RPL17P4, RPL17P46, RPL17P48, RPL17P50, RPL17P9, RPL18, RPL18A, RPL18AP1, RPL18AP10, RPL18AP13, RPL18AP16, RPL18AP2, RPL18AP5, RPL18AP6, RPL18AP8, RPL18AP9, RPL18P1,
RPL18P11, RPL18P5, RPL19, RPL19P13, RPL19P14, RPL19P19, RPL19P6, RPL19P9, RPL21, RPL21P1, RPL21P116, RPL21P117, RPL21P119, RPL21P122, RPL21P123, RPL21P124, RPL21P125, RPL21P128, RPL21P13, RPL21P130, RPL21P137, RPL21P18, RPL21P2, RPL21P25, RPL21P27,
RPL21P29, RPL21P40, RPL21P42, RPL21P45, RPL21P48, RPL21P5, RPL21P57, RPL21P60, RPL21P67, RPL21P68, RPL21P69, RPL21P7, RPL21P76, RPL21P78, RPL21P82, RPL21P84, RPL21P85, RPL21P9, RPL21P90, RPL21P92, RPL21P93, RPL21P95, RPL21P96, RPL21P97, RPL22,
RPL22L1, RPL22P18, RPL22P2, RPL23, RPL23A, RPL23AP11, RPL23AP12, RPL23AP14, RPL23AP16, RPL23AP18, RPL23AP21, RPL23AP27, RPL23AP31, RPL23AP37, RPL23AP41, RPL23AP42, RPL23AP43, RPL23AP5, RPL23AP51, RPL23AP52, RPL23AP57, RPL23AP69, RPL23AP7, RPL23AP75, RPL23AP77,
RPL23AP79, RPL23AP8, RPL23AP82, RPL23AP85, RPL23AP89, RPL23AP92, RPL23P11, RPL23P5, RPL23P7, RPL24, RPL24P2, RPL24P3, RPL24P5, RPL24P6, RPL24P8, RPL26, RPL26L1, RPL26L1-AS1, RPL26P13, RPL26P19, RPL26P27, RPL26P29, RPL26P3, RPL26P34, RPL26P4,
RPL26P8, RPL27, RPL27A, RPL27AP2, RPL27AP4, RPL27AP8, RPL27P10, RPL27P12, RPL27P2, RPL27P3, RPL27P4, RPL27P8, RPL28, RPL29, RPL29P2, RPL29P34, RPL29P35, RPL3, RPL30, RPL30P1, RPL30P13, RPL30P16, RPL31, RPL31P11, RPL31P14,
RPL31P2, RPL31P21, RPL31P22, RPL31P23, RPL31P24, RPL31P25, RPL31P26, RPL31P28, RPL31P30, RPL31P35, RPL31P38, RPL31P4, RPL31P41, RPL31P43, RPL31P44, RPL31P46, RPL31P48, RPL31P49, RPL31P50, RPL31P51, RPL31P59, RPL31P64, RPL31P7, RPL32, RPL32P1
